# MP_INCREASED_IGA_LEVEL

Organism: Mus musculus
Source: MSigDB 2026.2.Mm, Mammalian Phenotype Ontology

greater than normal immunoglobulin class A level

Members (66):
Abcb1a, Ash1l, B4galt1, Bbx, Bcl2l11, Birc3, Cd81, Ch25h, Cyld, Efs, Fas, Fasl, Fcgr2b, Fgl2, Gnai2, Gpr132, Hmgn5, Ifih1, Ighd, Ighm, Il13ra1, Il13ra2, Il2, Il2ra, Il4,
Il6st, Inca1, Itgb2, Jak1, Jchain, Lyn, Man2a1, Mir150, Myd88, Nfatc1, Nfkbia, Nipal3, Nlrp6, Npy1r, Otud7b, Pdcd1, Pigr, Pik3c2a, Pik3cd, Pld4, Prkcd, Ptpn6, Ptprc, Pycard, Rasgrp1,
Reg3g, Rel, Rgs13, Scgb1a1, Spta1, Stat6, Tank, Tbk1, Timd4, Tnfrsf9, Tnip1, Vsir, Was, Wipf1, Zc3h12a, Zc3h12c

Exact source: MP:0002495
